Organism: Rattus norvegicus
Source: Gene Ontology annotations
Aspect: biological process
Evidence codes: IDA direct assay; IMP mutant phenotype

Genes annotated directly (7):
- Chrna2 (cholinergic receptor nicotinic alpha 2 subunit): involved in, IDA PMID:19385992
- Crh (corticotropin releasing hormone): involved in, IMP PMID:22153590
- Dbn1 (drebrin 1): involved in, IMP PMID:19174472
- Drd4 (dopamine receptor D4): involved in, IDA PMID:12417643
- Mir500 (microRNA 500): involved in, IMP PMID:27277808
- Pnoc (prepronociceptin): involved in, IMP PMID:22153590
- Sv2a (synaptic vesicle glycoprotein 2a): involved in, IDA PMID:19176798

Further genes annotated to more specific terms (10):
- Abat (4-aminobutyrate aminotransferase)
- Elovl4 (ELOVL fatty acid elongase 4)
- Grin2a (glutamate ionotropic receptor NMDA type subunit 2A)
- Grin2b (glutamate ionotropic receptor NMDA type subunit 2B)
- Igsf9b (immunoglobulin superfamily, member 9B)
- Nlgn2 (neuroligin 2)
- Nlgn3 (neuroligin 3)
- Ntsr1 (neurotensin receptor 1)
- Rims1 (regulating synaptic membrane exocytosis 1)
- Rims2 (regulating synaptic membrane exocytosis 2)

GO term: modulation of inhibitory postsynaptic potential
Any process that modulates the frequency, rate or extent of inhibitory postsynaptic potential (IPSP). IPSP is a temporary decrease in postsynaptic membrane potential due to the flow of negatively charged ions into the postsynaptic cell. The flow of ions that causes an IPSP is an inhibitory postsynaptic current (IPSC) and makes it more difficult for the neuron to fire an action potential.
Identifier: GO:0098828
Synonyms: regulation of inhibitory postsynaptic potential
Parent terms: is a regulation of signal transduction; is a regulation of nervous system process; is a regulation of membrane potential
Regulates: regulates inhibitory postsynaptic potential
Child terms with annotated genes: positive regulation of inhibitory postsynaptic potential (10)
